Nidirana okinavana: curated Gene Ontology annotations
Source: UniProt-GOA
Evidence codes: IDA direct assay; ISS sequence or structural similarity

extracellular region (cellular component, GO:0005576)
- C0HL07 (Ranatuerin-2OK): located in, IDA PMID:15629529
- C0HL10 (Brevinin-1OKc): located in, IDA PMID:15629529; located in, ISS
- C0HL11 (Brevinin-1OKd): located in, IDA PMID:15629529; located in, ISS
- C0HL08 (Brevinin-1OKa): located in, IDA PMID:15629529; located in, ISS
- C0HL09 (Brevinin-1OKb): located in, IDA PMID:15629529; located in, ISS

defense response to Gram-negative bacterium (biological process, GO:0050829)
- C0HL07: involved in, IDA in interaction with taxon 562 PMID:15629529
- C0HL10: involved in, IDA in interaction with taxon 562 PMID:15629529
- C0HL08: involved in, IDA in interaction with taxon 562 PMID:15629529

defense response to Gram-positive bacterium (biological process, GO:0050830)
- C0HL07: involved in, IDA in interaction with taxon 1280 PMID:15629529
- C0HL10: involved in, IDA in interaction with taxon 1280 PMID:15629529
- C0HL08: involved in, IDA in interaction with taxon 1280 PMID:15629529

killing of cells of another organism (biological process, GO:0031640)
- C0HL07: involved in, IDA in interaction with taxon 1280 PMID:15629529; involved in, IDA in interaction with taxon 562 PMID:15629529
- C0HL10: involved in, IDA in interaction with taxon 1280 PMID:15629529; involved in, IDA in interaction with taxon 562 PMID:15629529
- C0HL08: involved in, IDA in interaction with taxon 1280 PMID:15629529; involved in, IDA in interaction with taxon 562 PMID:15629529
